Organism: Homo sapiens
Source: Harmonizome dataset PFOCR Pathway Figure Associations 2024
Set type: pathway
Association: protein-pathway associations extracted from figures in published literature
Measurement: association by literature curation

Genes (15):
ANKRD11 BATF3 CD58 DUSP22 ERBB4 IKZF1 IRF4 KMT2D MYC NCOR2 NFKB2 PRDM1 ROS1 TBL1XR1 WWOX

Set: PMC10556522__F2
Genomic rearrangements that contribute to pathogenesis of ALK- ALCL () represents ALK- ALCL harboring DUSP22-rearrangement and associated signaling pathways (Pathway Figure Optical Character Recognition, )
Study: PMC10556522
Link: https://pfocr.wikipathways.org/figures/PMC10556522__F2.html
